Set: mitochondrial translation (GO:0032543)
Species: Caenorhabditis elegans
Database: WormEnrichr library Coexpression Predicted GO Biological Process 2018
Set type: genes predicted for the term from their co-expression with genes already linked to it

Genes (200):
mcat-1, mrpl-47, sod-2, erfa-1, fbf-2, nmrk-1, atad-3, iars-1, nsun-2, cox-10, C14B9.10, ndab-1, ears-1, slc-36.2, mrpl-58, fce-1, mrpl-41, mrps-12, him-3, psme-3, eelo-2, dpm-1, rps-27A, prde-1, tufm-2,
tomm-40, cri-3, fecl-1, abhd-3.2, cblc-1, manf-1, abce-1, nud-1, phb-2, mrpl-2, dnj-10, puf-12, rpl-35, C34C12.8, F52C6.3, nol-16, rps-4, rpl-6, ndub-3, haf-6, F45G2.8, wah-1, mrpl-16, fars-1, rpl-17,
vars-1, ddl-3, mtss-1, bckd-1B, mrps-18B, pars-1, C43E11.9, dis-3, iars-2, mrps-9, gfm-1, gmps-1, elo-2, rps-5, fars-3, tin-44, ZK1127.5, coq-2, umps-1, hrg-4, mrpl-24, pas-4, mrpl-23, rps-23, gars-1,
rpl-13A, cuc-1, rbd-1, Y54E10A.11, nduf-9, coq-8, mppb-1, abcf-3, mars-1, daf-31, rrp-1, mrps-7, prmt-5, tin-9.1, tufm-1, nuo-5, gldi-1, cdkr-3, romo-1, R74.7, F46B6.6, timm-23, nsun-5, coa-6, rps-8,
natb-1, mrpl-39, sart-3, nduf-6, fars-2, coq-5, let-754, pas-7, rpl-26, mppa-1, phb-1, rps-15, rps-19, mrpl-10, F30F8.9, sptl-1, daf-41, nsun-1, ciao-1, rpl-14, erfa-3, rpl-31, Y53C12B.1, mrps-24, cyn-3,
Y53G8AR.8, nol-6, nars-1, tin-13, hmgs-1, mrps-21, cox-15, timm-17B.1, dnj-21, ech-5, ndus-8, pbs-4, mrpl-11, rpl-15, asg-2, K10C3.5, rps-3, K05C4.5, cpr-5, C45E5.1, hpo-29, F45G2.9, rpc-25, mrps-2, ubh-4,
hsp-60, cpr-8, rplp-1, mrpl-51, eif-3.F, haao-1, acl-11, ppgn-1, mtrf-1L, mrps-18A, C11D2.4, gsy-1, fdps-1, rpl-24, sars-2, lpd-8, rpl-11.1, Y39B6A.34, rpl-22, Y45F10D.7, cra-1, Y116A8C.30, rpsa-1, drr-2, spg-7,
F52C12.2, nuo-4, pas-2, Y22D7AL.10, etfa-1, mrps-15, elo-6, ech-7, rps-16, dars-1, rps-14, dhod-1, mrps-17, F09E5.3, spl-1, cps-6, tmem-208, lars-2, kat-1, tin-10, mrpl-13, rps-7, haf-9, nduv-2, tars-1
